Organism: Nakaseomyces glabratus CBS 138
Source: Gene Ontology annotations
Aspect: biological process
Evidence codes: IEA electronic annotation

Genes annotated directly (1):
- CAGL0I07667g: acts upstream of or within, IEA

GO term: tRNA N1-guanine methylation
The process whereby a guanine in tRNA is methylated at position N1 of the guanine.
Identifier: GO:0002939
Parent terms: is a tRNA methylation
